Gene list: CLCF1
Species: Homo sapiens
Database: Harmonizome dataset NURSA Protein-Protein Interactions
Description: cardiotrophin-like cytokine factor 1. This gene is a member of the glycoprotein (gp)130 cytokine family and encodes cardiotrophin-like cytokine factor 1 (CLCF1). CLCF1 forms a heterodimer complex with cytokine receptor-like factor 1 (CRLF1). This dimer competes with ciliary neurotrophic factor (CNTF) for binding to the ciliary neurotrophic factor receptor (CNTFR) complex, and activates the Jak-STAT signaling cascade. CLCF1 can be actively secreted from cells by forming a complex with soluble type I CRLF1 or soluble CNTFR. CLCF1 is a potent neurotrophic factor, B-cell stimulatory agent and neuroendocrine modulator of pituitary corticotroph function. Defects in CLCF1 cause cold-induced sweating syndrome 2 (CISS2). This syndrome is characterized by a profuse sweating after exposure to cold as well as congenital physical abnormalities of the head and spine. Alternative splicing results in multiple transcript variants encoding distinct isoforms.[provided by RefSeq, Oct 2009] (NCBI Entrez Gene Database, 23529)
Link: http://www.ncbi.nlm.nih.gov/gene/23529
Set type: interacting protein
Association: protein-protein associations by co-occurrence of proteins in complexes recovered using IP-MS
Measurement: protein complex by immuno-precipitation followed by mass spectrometry

Genes (2):
PIK3CA RAB37
